Organism: Rattus norvegicus
Source: Institute of Bioinformatics, Enrichment Map gene sets
Note: members projected from human orthologs

Genes (176):
Syk, Mark2, Map3k11, Kpna2, Nfkb2, Brinp1, Smarcb1, Prkcz, Dpf2, Fbxw11, Map2k5, Ube2d3, Cops3, Psmd1, Psmd7, G3bp2, Ripk3, Rps6ka5, Tnfrsf8, Nlrp4, Map3k8, Tnfrsf1a, Zfand5, Psmc2, Stat1,
Stat5a, Map3k14, Mapk1, Ywhah, Hspb1, Prkcd, Psmc1, Smarcc1, Ube2i, Map3k7, Psmd13, Usp2, Btrc, Creb1, Csnk2a1, Dcaf7, Mcm7, Fkbp5, Polr2h, Alpl, Mapk14, Akt2, Casp8, Rel, Mapkapk2,
Pdcd2, Rpl30, Tnf, Mtif2, Tradd, Traf2, Rela, Tank, Nr2c2, Akap8, Traf4, Ccnt1, Unc5cl, Trib3, Nfkb1, Ywhae, Hsp90aa1, Bid, Mapk3, Lrpprc, Pkn1, Polr2sl1, Tnip2, Cul1, Cflar,
Rpl8l1, Mcm5, Usp11, Hdac2, Ywhag, Akt1, Birc2, Ikbkg, Psmb5, Casp7, Rb1, Kpna3, Smarce1, Dok1, Casp2, Kcnq1, Fbl, Tifa, Rack1, Pml, Bcl3, Ddx3x, Ripk1, Psmd3, Ikbkb,
Rasal2, Src, Ppp6c, Nfkbia, Gtf2i, Azi2, Tbk1, Map3k3, Psmc3, Hsp90ab1, Map2k6, Tab2, Cdk9, Nkiras2, Ywhaz, Fancd2, Cradd, Papola, Psmd2, Prc1, Casp3, Tbkbp1, Polr1b, Tnfrsf1b, Ptpn11,
Trpc4ap, Ywhab, Inpp5e, Fadd, Traf6, Psmd6, Psmd12, Nfkbiz, Cdc37, Jun, Nkiras1, Chuk, Rnf25, Map3k2, Egfr, Mapk9, Cav1, Rps11, Hdac1, Polr1a, Flna, Traf7, Smarca4, Polr1c, Mapk8,
Mcc, Kpna6, Tnfrsf11a, Cops5, Pfdn2, Crebbp, Map3k1, Spag9, Actl6a, Rpl4, Ube2d2, Bag4, Glb1, Smarcc2, Rasa3, Nsmaf, Glg1, Ikbke, Gab1, Polr1e, Elp1, Nfkbie, Skp1, Faf1, Nfkbib,
Traf3

Pathway: TNFalpha
